# HIV-associated neurocognitive disorder

Organism: Homo sapiens
Source: DisGeNET, all sources
Class: Disease or Syndrome

Score 0.1 to 0.3 (1):
PALM2AKAP2

Score below 0.1, mostly text-mined (60):
- ITIH4 (inter-alpha-trypsin inhibitor heavy chain 4)
- TAT (tyrosine aminotransferase)
- AGRP (agouti related neuropeptide)
- APOE (apolipoprotein E)
- APP (amyloid beta precursor protein)
- CSF2 (colony stimulating factor 2)
- F2R (coagulation factor II thrombin receptor)
- CXCL8 (C-X-C motif chemokine ligand 8)
- LAMC2 (laminin subunit gamma 2)
- CCL2 (C-C motif chemokine ligand 2)
- ARTN (artemin)
- ERVK-32 (endogenous retrovirus group K member 32, envelope)
- CD14 (CD14 molecule)
- CHRNA7 (cholinergic receptor nicotinic alpha 7 subunit)
- CTNNB1 (catenin beta 1)
- DRD1 (dopamine receptor D1)
- DRD2 (dopamine receptor D2)
- FOXO3 (forkhead box O3)
- GC (GC vitamin D binding protein)
- GLS (glutaminase)
- GRIN2A (glutamate ionotropic receptor NMDA type subunit 2A)
- IFNG (interferon gamma)
- IL6 (interleukin 6)
- CXCL10 (C-X-C motif chemokine ligand 10)
- LAMP1 (lysosome associated membrane protein 1)
- MDM2 (MDM2 proto-oncogene)
- MEN1 (menin 1)
- MMP1 (matrix metallopeptidase 1)
- MMP3 (matrix metallopeptidase 3)
- MMP7 (matrix metallopeptidase 7)
- MMP8 (matrix metallopeptidase 8)
- NOS2 (nitric oxide synthase 2)
- PAEP (progestagen associated endometrial protein)
- PLA2G4A (phospholipase A2 group IVA)
- SLC1A2 (solute carrier family 1 member 2)
- SNCA (synuclein alpha)
- TIMP2 (TIMP metallopeptidase inhibitor 2)
- ICAM5 (intercellular adhesion molecule 5)
- YWHAE (tyrosine 3-monooxygenase/tryptophan 5-monooxygenase activation protein epsilon)
- MMP23B (matrix metallopeptidase 23B)
- MMP23A (matrix metallopeptidase 23A (pseudogene))
- BAG3 (BAG cochaperone 3)
- CEBPZ (CCAAT enhancer binding protein zeta)
- NDRG1 (N-myc downstream regulated 1)
- CLEC10A (C-type lectin domain containing 10A)
- MGLL (monoglyceride lipase)
- ERVW-1 (endogenous retrovirus group W member 1, envelope)
- ERVK-6 (endogenous retrovirus group K member 6, envelope)
- CHRFAM7A (CHRNA7 (exons 5-10) and FAM7A (exons A-E) fusion)
- MTDH (metadherin)
- NLRP3 (NLR family pyrin domain containing 3)
- MORN4 (MORN repeat containing 4)
- MMP21 (matrix metallopeptidase 21)
- MCIDAS (multiciliate differentiation and DNA synthesis associated cell cycle protein)
- ERVK-2 (endogenous retrovirus group K member 2)
- ERVK-12 (endogenous retrovirus group K member 12)
- ERVK-20 (endogenous retrovirus group K member 20)
- ERVK-22 (endogenous retrovirus group K member 22)
- ERVK-18 (endogenous retrovirus group K member 18)
- ERVK-11 (endogenous retrovirus group K member 11)

UMLS: C4285693
